Organism: Xenopus laevis
Source: Alliance of Genome Resources disease annotations
Evidence codes: IEA electronic annotation

Associated genes (1):
- nckap1l.L (NCK-associated protein 1-like L homeolog): implicated via orthology, IEA based on NCKAP1L (Hsa)

Disease: immunodeficiency 72
A combined immunodeficiency characterized by onset in the first year of life of recurrent infections or systemic inflammation, increased susceptibility to bacterial and viral infections, development of atopy or allergies, hepatosplenomegaly, lymphoproliferation and variable immune cell abnormalities that has material basis in homozygous or compound heterozygous mutation in the NCKAP1L gene on chromosome 12q13.1-q13.2.
Identifier: DOID:0112015
Synonyms: IMD72; immunodeficiency 72 with autoinflammation; immunodeficiency 72 with autoinflammation and lymphoproliferation; NCKAP1L-RELATED CONDITION
Parent terms: is a autosomal recessive disease; is a combined immunodeficiency
